GO term: dipeptide transmembrane transporter activity
Species: Candida tropicalis MYA-3404
Database: Gene Ontology annotations
Description: Enables the transfer of a dipeptide from one side of a membrane to the other. A dipeptide is a combination of two amino acids linked together by a peptide (-CO-NH-) bond.
Identifier: GO:0071916
Parent terms: is a oligopeptide transmembrane transporter activity
Aspect: molecular function
Evidence codes: IEA electronic annotation

Genes annotated directly (2):
- CTRG_00874 (peptide transporter PTR2): enables, IEA
- CTRG_06212 (peptide transporter PTR2): enables, IEA
